Organism: Homo sapiens
Source: Alliance of Genome Resources disease annotations
Evidence codes: IAGP association of genotype and phenotype

Associated genes (1):
- YWHAG (tyrosine 3-monooxygenase/tryptophan 5-monooxygenase activation protein gamma): implicated, IAGP

Disease: developmental and epileptic encephalopathy 56
A developmental and epileptic encephalopathy characterized by early-onset seizures in most patients, intellectual disability, and variable behavioral abnormalities that has material basis in heterozygous mutation in the YWHAG gene on chromosome 7q11.
Identifier: DOID:0080282
Synonyms: DEE56; early infantile epileptic encephalopathy 56; EIEE56; YWHAG-RELATED CONDITION
Parent terms: is a early infantile epileptic encephalopathy; is a autosomal dominant disease; is a developmental and epileptic encephalopathy
